Gene list: negative regulation of cellular amide metabolic process (GO:0034249)
Species: Caenorhabditis elegans
Database: WormEnrichr library Coexpression Predicted GO Biological Process 2018
Set type: genes predicted for the term from their co-expression with genes already linked to it

Genes (200):
puf-3, num-1, par-3, apx-1, let-99, algn-8, wve-1, rnp-8, cyp-31A3, zyg-9, ima-1, cpb-3, mex-5, lin-41, acly-2, cyp-31A2, gpd-1, imb-3, C01F1.6, klp-19, unc-71, swah-1, gld-1, dna-2, F26F2.7,
hmg-12, hcp-1, inx-14, cyb-2.1, lin-36, gfat-2, oma-2, eif-2A, tbc-2, rml-1, ima-2, ect-2, vacl-14, sqv-7, cyld-1, wip-1, F44E7.4, rsa-2, him-6, ife-3, daz-1, kars-1, nhl-2, srdf-3, atx-3,
msh-6, zif-1, taf-6.2, rga-4, gpd-4, nmy-2, T12C9.7, kca-1, gla-3, tbc-20, hrde-1, puf-8, zwl-1, pold-1, elli-1, pgap-1, cdc-48.1, orc-1, mre-11, lin-45, cgh-1, dog-1, ptr-2, tdc-1, ced-3,
ani-2, T05H10.1, usip-1, zyg-11, sqv-1, chin-1, par-4, nos-1, chl-1, C04B4.2, plk-1, rme-2, fsn-1, psme-4, hpo-9, T09F3.2, cept-2, ufd-3, egg-4, clk-2, cdc-25.1, natc-1, sep-1, zipt-7.1, wago-4,
sip-1, prg-1, such-1, rga-3, cpg-2, mex-1, ints-2, mrp-4, cyb-2.2, ntl-2.2, pup-2, rpn-1, egg-5, vha-7, F52B5.2, gon-14, mex-6, vps-35, plk-2, gfat-1, meg-4, K04C1.5, rde-3, vbh-1, lat-1,
K12D12.5, abi-1, dagl-2, cpb-1, wee-1.3, ani-1, hrpk-1, samp-1, cdk-2, npp-14, cpar-1, sqv-2, M04F3.5, slfl-5, meg-2, gld-4, szy-4, gex-3, cdt-2, rpn-5, pie-1, snpc-1.2, daf-18, cec-10, mes-1,
sel-5, cul-3, tbcd-1, mrp-7, rcor-1, dab-1, spn-4, uba-1, npp-7, cye-1, sur-2, efa-6, aka-1, rpn-2, puf-6, sqv-5, nfx-1, sun-1, pygl-1, ifet-1, sup-17, inx-22, dro-1, hop-1, F25G6.9,
puf-5, glh-2, glp-1, hxk-1, xpc-1, kin-4, xpf-1, npp-9, cpg-1, Y57A10A.31, meg-1, mut-7, marc-3, srgp-1, tsen-54, spe-39, icp-1, gld-3, C17G10.1, nos-3, exo-3, wrn-1, usp28, hmp-2, tpxl-1
